Organism: Mus musculus
Source: miEAA, miRTarBase mature

microRNAs (1):
mmu-miR-7b-5p

microRNA set: Raver1
